CG10543 (uncharacterized protein)
Drosophila melanogaster, GTRD 18.06

Method: at least one ChIP-seq meta-cluster of the factor in the promoter, -1000 to +100 bp from the transcription start site

Bound genes (26):
- amon (amontillado)
- CG16956 (uncharacterized protein)
- CG31174 (uncharacterized protein)
- CG31431 (uncharacterized protein)
- CG31689 (uncharacterized protein)
- CG42784 (uncharacterized protein)
- CG43693 (uncharacterized protein)
- CG43850 (uncharacterized protein)
- cpo (couch potato)
- dnc (dunce)
- Drip (drip)
- E23 (Early gene at 23)
- Fatp3 (Fatty acid transport protein 3)
- fkh (fork head)
- Gli (Gliotactin)
- HmgZ (HMG protein Z)
- jp (junctophilin)
- lncRNA:CR31840 (long non-coding RNA:CR31840)
- lncRNA:CR43126 (long non-coding RNA:CR43126)
- lncRNA:CR45119 (long non-coding RNA:CR45119)
- lncRNA:CR45588 (long non-coding RNA:CR45588)
- mir-314 (mir-314 stem loop)
- moody (moody)
- Muc68D (Mucin 68D)
- RpS10b (Ribosomal protein S10b)
- Toll-7 (Toll-7)
